receptor catabolic process
Xenopus tropicalis, Gene Ontology annotations

The chemical reactions and pathways resulting in the breakdown of a receptor molecule, a macromolecule that undergoes combination with a hormone, neurotransmitter, drug or intracellular messenger to initiate a change in cell function.

Identifier: GO:0032801
Synonyms: receptor breakdown; receptor catabolism; receptor degradation
Parent terms: is a macromolecule catabolic process; is a receptor metabolic process
Child terms with annotated genes: Wnt receptor catabolic process (2)
Aspect: biological process
Evidence codes: IBA biological aspect of ancestor

Genes annotated directly (1):
- mvb12a (multivesicular body subunit 12A): involved in, IBA

Further genes annotated to more specific terms (2):
rnf43, znrf3
